# exonucleolytic nuclear-transcribed mRNA catabolic process involved in deadenylation-dependent decay (GO:0043928)

Organism: Saccharomyces cerevisiae
Source: YeastEnrichr library GO Biological Process 2018
Set type: genes annotated to a Gene Ontology biological process

Genes (18):
CSL4, DIS3, MTR3, NAM7, NMD2, POP2, RRP4, RRP40, RRP42, RRP43, RRP45, RRP46, SKI2, SKI3, SKI6, SKI7, SKI8, UPF3
